PAX4 (paired box 4)
Homo sapiens, ChEA3 tissue library, adipose

Content: genes co-expressed with the factor in samples of this tissue

Co-expressed genes (300):
ASCL1, CAPN13, APOC2, ZAN, GRM4, RASGEF1A, KNCN, RP11-98J23.1, GOLGA6L2, KLK4, CACNA1B, MUC6, FOXP3, SCRT2, GPR179, REXO1L6P, SLC22A8, EMX1, ZDHHC22, OTOG, PNMA5, GNG13, KLK15, CT476828.21, CT476828.5,
PRR36, RP11-989E6.11, MUC4, CPNE6, CHRNA4, HTR3C, RP3-407E4.3, PAX2, KRTAP10-10, C10orf71, EPHA8, GFY, MUC2, SACK1C, U82671.8, PLA2G2F, RP11-814E24.1, POM121L6P, DDX11L16, KCNC1, RP11-823P9.3, TUBB4A, SPATA31A1, RP11-794P6.2, AC069513.1,
KCNJ9, RP11-104H15.12, SLC23A1, LLNLR-304A6.2, SPATA31B1P, RP11-1023L17.2, FGD5P1, CACNA1F, KCNH4, RTP5, FOXI2, IGFN1, ALG3P1, GOLGA8G, OPN1MW, SPMAP2, CGB7, SLC6A11, MUC12, MFRP, FOXB1, DNM1P31, ST8SIA2, ACTL9, GOLGA6D,
LHFPL4, FOXN1, U82695.5, PLK5, OTX1, TREML2, ATP1A3, CCDC33, PPP2R2C, MC2R, RP11-24M17.5, GGT3P, AC079355.1, TULP1, KLK2, C3P1, LL0XNC01-16G2.1, JPH4, CACNG8, COL2A1, CYP2A13, RP11-404K5.2, USP17L11, CYP2F1, DNAJB8,
MUC3A, AC009299.4, FAM169BP, DNM1P34, RP11-12A20.7, TMEM179, MAB21L4, RP1L1, PGLYRP2, GSX1, HOXB13, ABC13-47488600E17.1, KASH5, ACTL11P, EPS8L3, AC136616.1, SCRT1, KRTAP10-11, HTR6, LRTM2, RP11-382D8.5, MUC17, DAO, ATP6V0CP1, ACTL6B,
POM121L3P, KCNT1, ONECUT1, HOXB1, SPATA31E3P, AC026369.1, C19orf84, AC114783.1, CARMIL3, HLA-V, SOHLH1, NTRK1, PSMB11, MROH7, CFAP99, INHBC, LPO, NCAN, GRM2, MPIG6B, TMEM91, CYP2A7P1, COX6B2, SLC6A3, ASIC4,
PNCK, SLC26A9, SLC34A1, MUC5B, PRSS27, RP11-342M3.2, ODAD1, CHD5, HCN4, SSX2, DPYSL5, BSND, REXO1L1P, GDPD2, SDK2, GOLGA6L1, SLC12A3, IGLON5, PALM3, TTBK1, AC105339.1, SCGB2B2, C16orf96, AQP6, SIAH3,
SLC6A7, CARMIL2, OR5BD1P, TMPRSS6, SYT3, TMEM235, IGDCC3, CALB1, HAP1, RD3, HTR1A, STRC, ANKLE1, ONECUT3, CIMIP5, CATSPERG, TLCD3B, KLK3, BEGAIN, RP11-483E23.2, RP11-797H7.1, IRAK1BP1, GABRP, ODAD3, RP11-240B13.2,
USP17L23, ZFHX2, FAM90A27P, SLC47A2, C13orf42, CREB3L3, PRR21, TTLL8, RP11-216N14.5, FBN3, SRRM4, NAT16, B3GALT5, LMX1B, PROM2, PRR30, RP11-432M8.5, PLEKHD1, RSPO4, NPBWR2, MAGEC3, MTND5P31, PTCHD1, ODF4, POU2AF1,
GRID2IP, SLC6A10P, NOS1, GOLGA6L17P, KLHL35, USP17L24, USP17L25, USP17L26, AC008132.13, KRT3, SPACA6, GPR148, KRTAP10-8, TEX13B, SPATA31A5, ZIC3, CCDC27, CRX, RP11-452D2.2, OR10H5, KRT42P, ITIH6, VRTN, CASP14, NALF2,
GOLGA6L6, GARIN5B, MAPK4, APOA2, MTND6P8, SRRM1P3, PLA2G4D, OR10P1, C10orf53, MAGEA4, NIBAN3, FAM221B, TP53TG3HP, FAM120C, PCSK5, FKBP4P7, CELF3, RP11-153I24.5, SCGB3A2, KCNC3, HMGB1P39, TMPRSS13, FEV, B3GNT6, EIF4E1B,
FAM131C, HRH3, KRTAP10-3, GPR55, RP11-702C7.2, DISP3, CYP8B1, KCNA7, KIR2DP1, VWA3B, ERVW-2, RP11-21G15.1, RSPH10B2, MUC5AC, PRSS33, MUCL3, DBF4B, NXF5, TNFRSF13B, KIR2DL5A, TP53TG3E, BARHL1, RP11-147B8.4, CEACAM22P, KRT9
